Organism: Homo sapiens
Source: Probes & Drugs

Targets (4):
- PBRM1 (polybromo 1): cellular pActivity 5.7
- SMARCA2 (SWI/SNF related BAF chromatin remodeling complex subunit ATPase 2): cellular pActivity 5.92
- SMARCA4 (SWI/SNF related BAF chromatin remodeling complex subunit ATPase 4): cellular pActivity 5.7
- VHL (von Hippel-Lindau tumor suppressor): cellular pActivity 6.68

Compound: PD141897
